# protein insertion into ER membrane by stop-transfer membrane-anchor sequence

Organism: Schizosaccharomyces pombe
Source: Gene Ontology annotations
Aspect: biological process
Evidence codes: IBA biological aspect of ancestor

A process of protein insertion into the endoplasmic reticulum (ER) membrane in which stop-transfer membrane-anchor sequences become an ER membrane spanning helix.

Genes annotated directly (1):
- emc1 (protein Emc1): involved in, IBA

Identifier: GO:0045050
Synonyms: protein insertion into endoplasmic reticulum membrane by stop-transfer membrane-anchor sequence; protein insertion into ER membrane, stop-transfer membrane-anchor sequence mediated; protein-endoplasmic reticulum insertion by stop-transfer membrane-anchor sequence; protein-ER insertion by stop-transfer membrane-anchor sequence; stop-transfer membrane-anchor sequence mediated protein insertion into ER membrane
Parent terms: is a protein insertion into ER membrane
